# cation channel complex (GO:0034703)

Organism: Danio rerio
Source: FishEnrichr library GO Cellular Component 2018
Set type: genes annotated to a Gene Ontology cellular component

Genes (33):
ryr3 gria2a gria4b grin2bb cacng4b grin2aa ryr1b grin2ab cacng3b cacng4a cacng7b grin2cb gria3a cacng8b ryr2b cacng2a grin1a cacng7a shisa7b shisa9a cacng5b gria2b shisa8b cacng5a shisa9b
gria4a cacng2b grin2da gria3b grin1b cacng3a cacng8a ryr1a
